Organism: Homo sapiens
Source: Harmonizome dataset HMDB Metabolites of Enzymes
Set type: metabolite
Association: protein-metabolite associations by manual literature curation
Measurement: association by literature curation

Genes (34):
- APOA1 (apolipoprotein A1)
- APOA4 (apolipoprotein A4)
- APOA5 (apolipoprotein A5)
- APOB (apolipoprotein B)
- APOC3 (apolipoprotein C3)
- APOE (apolipoprotein E)
- CD36 (CD36 molecule (CD36 blood group))
- CEL (carboxyl ester lipase)
- CES1 (carboxylesterase 1)
- CETP (cholesteryl ester transfer protein)
- CPT1A (carnitine palmitoyltransferase 1A)
- CPT1B (carnitine palmitoyltransferase 1B)
- CPT2 (carnitine palmitoyltransferase 2)
- DGAT1 (diacylglycerol O-acyltransferase 1)
- DGAT2 (diacylglycerol O-acyltransferase 2)
- LIPA (lipase A, lysosomal acid type)
- LIPC (lipase C, hepatic type)
- LIPE (lipase E, hormone sensitive type)
- LIPF (lipase F, gastric type)
- LIPG (lipase G, endothelial type)
- LPL (lipoprotein lipase)
- MGLL (monoglyceride lipase)
- MOGAT1 (monoacylglycerol O-acyltransferase 1)
- MOGAT2 (monoacylglycerol O-acyltransferase 2)
- MOGAT3 (monoacylglycerol O-acyltransferase 3)
- MTTP (microsomal triglyceride transfer protein)
- P4HB (prolyl 4-hydroxylase subunit beta)
- PLB1 (phospholipase B1)
- PNLIP (pancreatic lipase)
- PNLIPRP1 (pancreatic lipase related protein 1)
- PNLIPRP2 (pancreatic lipase related protein 2 (gene/pseudogene))
- PNPLA3 (patatin like domain 3, 1-acylglycerol-3-phosphate O-acyltransferase)
- PNPLA4 (patatin like domain 4, phospholipase and triacylglycerol lipase)
- SLC27A1 (solute carrier family 27 member 1)

Set: TG(22:1(13Z)/22:1(13Z)/20:4(8Z,11Z,14Z,17Z))
Link: http://www.hmdb.ca/metabolites/HMDB51641
